Organism: Homo sapiens
Source: Harmonizome dataset Pathway Commons Protein-Protein Interactions
Set type: interacting protein
Association: protein-protein associations from low-throughput or high-throughput protein-protein interaction data
Measurement: association by data aggregation

Genes (30):
AGL, APEH, BCAT1, COL4A1, COL4A2, COL4A3, COL4A4, COL4A5, COL4A6, DUS3L, ELAVL1, F11, F13A1, F13B, F2, F5, F8, GP1BA, GP1BB, GP5, GP9, HNRNPUL1, NCBP1, PLAT, PLAU,
PLAUR, SERPINE1, SP100, VWF, XPO5

Set: SERPINE2
serpin peptidase inhibitor, clade E (nexin, plasminogen activator inhibitor type 1), member 2. This gene encodes a member of the serpin family of proteins, a group of proteins that inhibit serine proteases. Thrombin, urokinase, plasmin and trypsin are among the proteases that this family member can inhibit. This gene is a susceptibility gene for chronic obstructive pulmonary disease and for emphysema. Alternative splicing results in multiple transcript variants. [provided by RefSeq, Aug 2012] (NCBI Entrez Gene Database, 5270)
Link: http://www.ncbi.nlm.nih.gov/gene/5270
